Tyrosine-protein kinase, catalytic domain
Caenorhabditis elegans, WormEnrichr library InterPro Domains 2019

Set type: genes whose proteins contain a domain or belong to a family

Genes (25):
- abl-1 (F-actin binding domain-containing protein;Tyrosine-protein kinase;Tyrosine-protein kinase abl-1)
- ark-1 (Ack-related non-receptor tyrosine kinase)
- cam-1 (Tyrosine-protein kinase receptor cam-1)
- csk-1 (Serine-threonine/tyrosine-protein kinase catalytic domain-containing protein;Tyrosine-protein kinase csk-1)
- daf-2 (Insulin-like receptor subunit beta;Protein kinase domain-containing protein;receptor protein-tyrosine kinase)
- ddr-2 (Discoidin domain-containing receptor tyrosine kinase B)
- egl-15 (Myoblast growth factor receptor egl-15;receptor protein-tyrosine kinase)
- frk-1 (Fer-related kinase 1)
- kin-15 (Receptor-like tyrosine-protein kinase kin-15;receptor protein-tyrosine kinase)
- kin-16 (Receptor-like tyrosine-protein kinase kin-16)
- kin-32 (Inactive tyrosine-protein kinase kin-32)
- ksr-2 (Kinase suppressor of Ras B)
- let-23 (Receptor tyrosine-protein kinase let-23;receptor protein-tyrosine kinase)
- lin-2 (Protein lin-2)
- mes-1 (Protein mes-1)
- old-1 (Tyrosine-protein kinase receptor old-1)
- scd-2 (ALK tyrosine kinase receptor homolog scd-2)
- sid-3 (Tyrosine-protein kinase sid-3)
- spe-8 (Spermatocyte protein spe-8)
- src-1 (Tyrosine protein-kinase src-1)
- src-2 (Tyrosine protein-kinase src-2)
- svh-2 (Tyrosine-protein kinase receptor svh-2)
- ver-2 (pseudo)
- ver-3 (Tyrosine-protein kinase receptor ver-3)
- ver-4 (Tyrosine-protein kinase receptor ver-4)
